4-hydroxy-2-nonenal
Homo sapiens, Harmonizome dataset CTD Gene-Chemical Interactions

Link: http://ctdbase.org/detail.go?type=chem&acc=C027576
Set type: chemical
Association: gene-chemical associations by manual literature curation
Measurement: association by literature curation

Genes (130):
- ABCC1 (ATP binding cassette subfamily C member 1 (ABCC1 blood group))
- ABCC2 (ATP binding cassette subfamily C member 2)
- ACTA1 (actin alpha 1, skeletal muscle)
- ACTB (actin beta)
- ACTN1 (actinin alpha 1)
- ACTN4 (actinin alpha 4)
- AGT (angiotensinogen)
- AKR1A1 (aldo-keto reductase family 1 member A1)
- AKR1B1 (aldo-keto reductase family 1 member B)
- AKR1B10 (aldo-keto reductase family 1 member B10)
- AKR1C3 (aldo-keto reductase family 1 member C3)
- AKR7A2 (aldo-keto reductase family 7 member A2)
- AKT1 (AKT serine/threonine kinase 1)
- ALDH1A1 (aldehyde dehydrogenase 1 family member A1)
- ALDH2 (aldehyde dehydrogenase 2 family member)
- ALDH3A1 (aldehyde dehydrogenase 3 family member A1)
- ALDH3B1 (aldehyde dehydrogenase 3 family member B1)
- ALDH7A1 (aldehyde dehydrogenase 7 family member A1)
- ALDOA (aldolase, fructose-bisphosphate A)
- APC (APC regulator of Wnt signaling pathway)
- APOA1 (apolipoprotein A1)
- APP (amyloid beta precursor protein)
- ATF3 (activating transcription factor 3)
- ATF4 (activating transcription factor 4)
- ATF6 (activating transcription factor 6)
- ATP5F1A (ATP synthase F1 subunit alpha)
- BAX (BCL2 associated X, apoptosis regulator)
- CA2 (carbonic anhydrase 2)
- CALCA (calcitonin related polypeptide alpha)
- CAP1 (cyclase associated actin cytoskeleton regulatory protein 1)
- CAPZB (capping actin protein of muscle Z-line subunit beta)
- CASP3 (caspase 3)
- CASP9 (caspase 9)
- CCL5 (C-C motif chemokine ligand 5)
- CCND2 (cyclin D2)
- CDKN1A (cyclin dependent kinase inhibitor 1A)
- CES1 (carboxylesterase 1)
- CES2 (carboxylesterase 2)
- CFL1 (cofilin 1)
- COL1A1 (collagen type I alpha 1 chain)
- CP (ceruloplasmin)
- CREB1 (cAMP responsive element binding protein 1)
- CREBBP (CREB binding lysine acetyltransferase)
- CSF3 (colony stimulating factor 3)
- CXCL10 (C-X-C motif chemokine ligand 10)
- CYBB (cytochrome b-245 beta chain)
- CYCS (cytochrome c, somatic)
- CYP1A2 (cytochrome P450 family 1 subfamily A member 2)
- CYP2B6 (cytochrome P450 family 2 subfamily B member 6)
- CYP2J2 (cytochrome P450 family 2 subfamily J member 2)
- CYP3A4 (cytochrome P450 family 3 subfamily A member 4)
- DDIT3 (DNA damage inducible transcript 3)
- DPYSL2 (dihydropyrimidinase like 2)
- DRD2 (dopamine receptor D2)
- DYNLT3 (dynein light chain Tctex-type 3)
- EEF2 (eukaryotic translation elongation factor 2)
- EIF2A (eukaryotic translation initiation factor 2A)
- EIF2AK3 (eukaryotic translation initiation factor 2 alpha kinase 3)
- EIF2S1 (eukaryotic translation initiation factor 2 subunit alpha)
- ENO1 (enolase 1)
- FOS (Fos proto-oncogene, AP-1 transcription factor subunit)
- FOXO3 (forkhead box O3)
- GAPDH (glyceraldehyde-3-phosphate dehydrogenase)
- GCLC (glutamate-cysteine ligase catalytic subunit)
- GOT2 (glutamic-oxaloacetic transaminase 2)
- GPX1 (glutathione peroxidase 1)
- GSTA1 (glutathione S-transferase alpha 1)
- GSTA3 (glutathione S-transferase alpha 3)
- GSTA4 (glutathione S-transferase alpha 4)
- GSTM1 (glutathione S-transferase mu 1)
- GSTM2 (glutathione S-transferase mu 2)
- GSTP1 (glutathione S-transferase pi 1)
- H2AX (H2A.X variant histone)
- H6PD (hexose-6-phosphate dehydrogenase/glucose 1-dehydrogenase)
- HMOX1 (heme oxygenase 1)
- HSP90AA1 (heat shock protein 90 alpha family class A member 1)
- HSP90AB1 (heat shock protein 90 alpha family class B member 1)
- HSPA5 (heat shock protein family A (Hsp70) member 5)
- IFNB1 (interferon beta 1)
- IFNG (interferon gamma)
- IL2 (interleukin 2)
- IRF3 (interferon regulatory factor 3)
- JUN (Jun proto-oncogene, AP-1 transcription factor subunit)
- LRRC59 (leucine rich repeat containing 59)
- MAPK1 (mitogen-activated protein kinase 1)
- MAPK14 (mitogen-activated protein kinase 14)
- MAPK3 (mitogen-activated protein kinase 3)
- MAPK8 (mitogen-activated protein kinase 8)
- MMP1 (matrix metallopeptidase 1)
- MMP2 (matrix metallopeptidase 2)
- MMP9 (matrix metallopeptidase 9)
- NFE2L2 (NFE2 like bZIP transcription factor 2)
- NFKB1 (nuclear factor kappa B subunit 1)
- NFKBIA (NFKB inhibitor alpha)
- NOS2 (nitric oxide synthase 2)
- P4HB (prolyl 4-hydroxylase subunit beta)
- PARP1 (poly(ADP-ribose) polymerase 1)
- PHGDH (phosphoglycerate dehydrogenase)
- PIN1 (peptidylprolyl cis/trans isomerase, NIMA-interacting 1)
- POLH (DNA polymerase eta)
- POLK (DNA polymerase kappa)
- POLL (DNA polymerase lambda)
- PON1 (paraoxonase 1)
- PTGR1 (prostaglandin reductase 1)
- RALBP1 (ralA binding protein 1)
- RB1 (RB transcriptional corepressor 1)
- RELA (RELA proto-oncogene, NF-kB subunit)
- REV1 (REV1 DNA directed polymerase)
- REV3L (REV3 like, DNA directed polymerase zeta catalytic subunit)
- RPS6KB1 (ribosomal protein S6 kinase B1)
- SAMHD1 (SAM and HD domain containing deoxynucleoside triphosphate triphosphohydrolase 1)
- SCARB1 (scavenger receptor class B member 1)
- SERBP1 (SERPINE1 mRNA binding protein 1)
- SIRT1 (sirtuin 1)
- SIRT3 (sirtuin 3)
- SOD2 (superoxide dismutase 2)
- SRP9 (signal recognition particle 9)
- STK11 (serine/threonine kinase 11)
- TAC1 (tachykinin precursor 1)
- TLR4 (toll like receptor 4)
- TNF (tumor necrosis factor)
- TP53 (tumor protein p53)
- TP63 (tumor protein p63)
- TP73 (tumor protein p73)
- TPI1 (triosephosphate isomerase 1)
- TRPA1 (transient receptor potential cation channel subfamily A member 1)
- TUBA1B (tubulin alpha 1b)
- TXN (thioredoxin)
- VDAC2 (voltage dependent anion channel 2)
- VIM (vimentin)
